Organism: Mus musculus
Source: Gene Ontology annotations
Aspect: biological process
Evidence codes: IEA electronic annotation; ISO sequence orthology

Genes annotated directly (2):
- Rap1gap (Rap1 GTPase-activating protein): involved in, ISO; IEA
- Pitx3 (paired-like homeodomain transcription factor 3): involved in, IEA

GO term: cellular response to glial cell derived neurotrophic factor
Any process that results in a change in state or activity of a cell (in terms of movement, secretion, enzyme production, gene expression, etc.) as a result of a glial cell derived neurotrophic factor stimulus.
Identifier: GO:1990792
Synonyms: cellular response to astrocyte-derived trophic factor; cellular response to ATF; cellular response to GDNF
Parent terms: is a cellular response to growth factor stimulus; is a response to glial cell derived neurotrophic factor
